Organism: Candidozyma auris
Source: Gene Ontology annotations
Aspect: cellular component
Evidence codes: IEA electronic annotation

Genes annotated directly (1):
- B9J08_000970: located in, IEA

GO term: mitotic spindle astral microtubule end
Any microtubule end that is part of a mitotic spindle astral microtubule.
Identifier: GO:1905721
Synonyms: mitotic spindle astral microtubule tip
Parent terms: is a microtubule end; part of mitotic spindle astral microtubule
